# retinitis pigmentosa 70

Organism: Xenopus tropicalis
Source: Alliance of Genome Resources disease annotations
Evidence codes: IEA electronic annotation

A retinitis pigmentosa that has material basis in mutation in the PRPF4 gene on chromosome 9q32.

Associated genes (1):
- prpf4 (pre-mRNA splicing tri-snRNP complex factor PRPF4): implicated via orthology, IEA based on PRPF4 (Hsa)

Identifier: DOID:0110392
Synonyms: PRPF4-related condition; RP70
Parent terms: is a autosomal dominant disease; is a retinitis pigmentosa
